Organism: Homo sapiens
Source: ChEA3, GTEx co-expression library
Content: the 300 genes whose expression follows the factor's most closely across GTEx samples

Co-expressed genes (300):
CREBZF PRP4K RBM39 N4BP2L2 METTL3 PSMA3-AS1 KHDC4 ZRANB2 RBM5 SENP6 TIA1 RBM25 SF3B1 FNBP4 SREK1 NKTR CCNL2 OGT DIDO1 SRSF11 DDX39B PRPF3 LUC7L2 CEP95 ARGLU1
ZNF662 MED23 ZNF12 PAXBP1 MYSM1 ANAPC4 CPSF6 BCLAF1 PNN PNISR WDR33 ZNF559 ZNF266 CCNT2 MSANTD2 DDX17 NPHP3 HNRNPH1 SENP7 U2SURP METTL17 RBMX PPP6R3 YTHDC2 TTC14
UNK CLK2 AHSA2P INO80D ZMYM6 SRRM1 PAN3 SRSF1 SUN1 PI4KB TARDBP MAML1 CDK13 FUBP1 RXRB DMTF1 PPWD1 SRSF5 MTR ZNF577 UHRF2 ZNF207 MDM4 ZNF354B LRIG2
ZNF300 ALG13 CEP44 PHIP PRPF39 ZKSCAN8 SH3BP5-AS1 GATAD1 HNRNPDL TRMT13 TAF1C ANKRD49 PCGF3 RNPC3 SRSF2 ZNF783 YJU2B ZFP62 NUMA1 ANKHD1 ZNF606 DVL3 ZNF514 ANKRD10 ZNF439
TMEM147-AS1 EPC1 ZNF767P WDR11 ZNF345 ZNF83 SMAD4 ZNF655 ZFC3H1 MAN2C1 IKBKB MON2 SRRM2 ZNF512 CLK1 ZNF140 CCDC14 ZNF841 FHIP2B ATP6V1F TXNL4A MFSD8 CINP ZC3H11A SON
HGSNAT RAD51-AS1 RPL32P3 ACIN1 FAM111A LENG8 NSMCE4A HNRNPA3 ZNF384 GTF2IRD2B VPS54 ZNF251 BTAF1 CPSF7 FAM193B CHD6 ZNF558 DENND6A KMT5B SMC5 TAF1 TRIM52 WDR27 SFPQ MRNIP
ANKRA2 SPICE1 ARMCX4 EPM2AIP1 TTC17 NACC1 GON4L LDB1 CARF RBM6 NSUN5P1 PHF2 VPS36 RHOT2 ZBTB26 ITFG2 SRSF6 DICER1 RBM26 SLTM GSTM2 SDHAP1 SETD5 EOLA2-DT ZNF518A
MALAT1 GIGYF1 UBE2M ZCCHC8 GTF2IRD2 DCAF16 OFD1 THUMPD3-AS1 GFOD3P GOLGA8A STX16 PFDN2 WDR73 RPS27A DDA1 KHNYN CCAR1 ZNF182 THUMPD2 SLC25A36 NXF1 ZNF320 MYO15B DPH7 POGZ
TIAL1 TMEM50B ILF3 PIAS3 ZNF791 POLI BCLAF3 HDAC7 LENG8-AS1 MED17 NIPBL SFSWAP CMC2 ZNF700 SRSF4 EOLA1-DT GOLGB1 KMT2E TENT2 DESI1 ZNF136 STK32C ZNF343 ARID1B AKAP17A
HNRNPH3 DDX5 IL11RA IRF3 RPL10A KLF3-AS1 RPL5 PPP4R3A DVL2 WSB2 SMAD5 RSRP1 ZMYM1 NUP160 LSM8 ZNF736 HNRNPD INPPL1 KANSL3 PFDN6 CDK5 SRSF7 ZNF160 CCDC66 ZNF37BP
LAGE3 PHC3 MAP3K7 GET3 PUM2 PEX1 GABPB2 RGL2 NAA38 RSRC2 VPS13C LATS1 RPS27 CIRBP PEX10 REV1 LUC7L RPS3A TRMT10B LRIG3 PTRHD1 ZNF7 LINC01089 E2F5 TTLL3
TMED4 CCM2 PDE6D TRA2A DCAF17 ZKSCAN3 ZNF502 PAWR LAMA5 LTBP3 UBA7 GSK3A TMEM168 PTAR1 RNF157 NFKBIB TMEM259 NFATC4 ZNF280D MON1A DHX38 DHX15 EMC7 POFUT2 ZNF274

Transcription factor: ZBED5 (zinc finger BED-type containing 5)
